# Submucosal Gland Serous cells - Respiratory System

Organism: Homo sapiens
Source: Enrichr library HuBMAP ASCTplusB augmented 2022
Set type: marker genes of a cell type
Resource: https://hubmapconsortium.github.io/ccf-asct-reporter/

Genes (104):
FGR IL10RA STEAP4 CLEC10A CYP4B1 ADGRF5 SCGB1A1 LCP2 AIF1 LILRB2 AQP4 IGHG3 HK3 CPA3 CCL18 MARCO FCN3 LYZ IGHM LTF CYBB TYROBP AMY1C HCK MS4A4A
CD48 CTSE C1QA SCGB3A1 AQP9 DMBT1 CAPN13 PIGR SFTPB SFTPC CD53 TPSB2 MPEG1 IGLC2 HLA-DQB2 SFTA3 SPI1 MS4A15 CYP2B7P ATP13A4 CD300LF MNDA SPARCL1 C1QB SFTPD
CXCL17 HLA-DQB1 DUOXA1 WDFY4 MS4A7 MRC1 FOLR1 TPSAB1 C16orf89 CXCL9 IGHG1 IGLC3 C1QC IGHA1 CYP4X1 FGD2 SIGLEC1 FOLR2 IGHA2 VSIG4 LY86 CD163 PLEK HLA-DRB1 IGKC
JAML ALOX15B PRR4 SLC34A2 CD52 SFTPA1 PGC HLA-DOA CD300A IGHG2 FCER1G RNASE1 MCEMP1 CD86 CSF3R SFTPA2 FCGR3A VSIG2 AGR3 RNASE6 FMO2 PEBP4 HLA-DRA LPO JCHAIN
SCNN1B SFTA2 ECRG4 HLA-DPA1
